microRNA set: phosphoprotein phosphatase activity (GO:0004721)
Species: Rattus norvegicus
Database: miEAA, GO Annotations indirect mature

microRNAs (12):
- rno-miR-212-3p
- rno-miR-144-3p
- rno-miR-351-5p
- rno-miR-26b-5p
- rno-miR-499-5p
- rno-miR-21-5p
- rno-miR-21-3p
- rno-miR-133a-5p
- rno-miR-15b-5p
- rno-miR-26a-5p
- rno-miR-216a-5p
- rno-miR-132-3p
